Organism: Homo sapiens
Source: DSigDB
Evidence: ChEMBL activity

Targets (1):
- NR1I2 (nuclear receptor subfamily 1 group I member 2)

Compound: menatetrenone
